Organism: Homo sapiens
Source: Harmonizome
curated annotations of genes with biological processes

## psychomotor behavior
Genes: C12orf57

## maintenance of ER location
Any process in which the endoplasmic reticulum is maintained in a specific location within a cell and prevented from moving elsewhere. (Gene Ontology, GO_0051685)
Genes: POLR2M

## negative regulation of amine metabolic process
Genes: NT5DC2

## intestinal stem cell homeostasis
Genes: LPCAT3, NOD2, PLA2G2A, ZNHIT1

## insulin receptor internalization
A receptor-mediated endocytosis process that results in the movement of an insulin receptor from the plasma membrane to the inside of the cell. (Gene Ontology, GO_0038016)
Genes: CEACAM1, LMBRD1

## sebaceous gland cell differentiation
The process in which a relatively unspecialized epidermal cell acquires the specialized features of a sebaceous gland cell. (Gene Ontology, GO_0001949)
Genes: GATA6

## lactosylceramide biosynthetic process
Genes: B4GALT4, B4GALT6

## gene conversion
A DNA recombination process that results in the unidirectional transfer of genetic material from a donor sequence to a highly homologous acceptor. (Gene Ontology, GO_0035822)
Genes: NUCKS1, PRDM9, RNF212, TEX11

## negative regulation of protein homooligomerization
Any process that stops, prevents, or reduces the frequency, rate or extent of protein homooligomerization. (Gene Ontology, GO_0032463)
Genes: BCL11A, JMJD6

## mitochondrial small ribosomal subunit assembly
Genes: MCAT, METTL17, RCC1L

## regulation of protein linear polyubiquitination
Any process that modulates the frequency, rate or extent of protein linear polyubiquitination. (Gene Ontology, GO_1902528)
Genes: PRKN, XIAP

## de novo centriole assembly
Centriole assembly in which a centriole arises de novo by a process involving an electron dense structure known as a deuterosome, rather than by duplication of an existing centriole. (Gene Ontology, GO_0098535)
Genes: CCDC78, CDC20B, CEP152, CEP63, DEUP1, PLK4

## oculomotor nerve morphogenesis
Genes: TFAP2A

## endothelial cell apoptotic process
Any apoptotic process in an endothelial cell. An endothelial cell comprises the outermost layer or lining of anatomical structures and can be squamous or cuboidal. (Gene Ontology, GO_0072577)
Genes: BMPR2, COL4A3, DAB2IP, HIPK1, IL10

## cervix development
The reproductive developmental process whose specific outcome is the progression of the cervix over time, from its formation to the mature structure. (Gene Ontology, GO_0060067)
Genes: LHX1

## cellular response to norepinephrine stimulus
Any process that results in a change in state or activity of a cell (in terms of movement, secretion, enzyme production, gene expression, etc.) as a result of a norepinephrine stimulus. Norepinephrine is a catecholamine that has the formula C8H11NO3; it acts as a hormone, and as a neurotransmitter in most of the sympathetic nervous system. (Gene Ontology, GO_0071874)
Genes: APLP1

## N-terminal peptidyl-lysine acetylation
The acetylation of the N-terminal lysine of proteins. (Gene Ontology, GO_0018076)
Genes: CREBBP, EP300, KAT2B

## positive regulation of neutrophil apoptotic process
Any process that activates or increases the frequency, rate, or extent of neutrophil apoptotic process. (Gene Ontology, GO_0033031)
Genes: CLSTN1, FCAR, HCAR2, PIK3CB

## cerebellar granule cell precursor proliferation
The multiplication or reproduction of neuroblasts that will give rise to granule cells. A granule cell is a glutamatergic interneuron found in the cerebellar cortex. (Gene Ontology, GO_0021930)
Genes: ATF5, RORA, SHH

## dUMP metabolic process
The chemical reactions and pathways involving dUMP, deoxyuridine (5'-)monophosphate (2'-deoxyuridine 5'-phosphate). (Gene Ontology, GO_0046078)
Genes: DCTD, DUT

## positive regulation of neuron projection regeneration
Any process that activates or increases the frequency, rate or extent of neuron projection regeneration, the regrowth of neuronal processes such as axons or dendrites following their loss or damage. (Gene Ontology, GO_0070572)
Genes: CNTF, GRN, PTN, SCARF1

## membrane raft assembly
The aggregation, arrangement and bonding together of a set of components to form a membrane raft, a small (10-200 nm), heterogeneous, highly dynamic, sterol- and sphingolipid-enriched membrane domains that compartmentalizes cellular processes. (Gene Ontology, GO_0001765)
Genes: ANXA2, EMP2, FLOT1, LRCH4, RFTN1, S100A10

## pentose biosynthetic process
The chemical reactions and pathways resulting in the formation of a pentose, any monosaccharide with a chain of five carbon atoms in the molecule. (Gene Ontology, GO_0019322)
Genes: UBL4A

## cellular response to mycotoxin
Any process that results in a change in state or activity of a cell (in terms of movement, secretion, enzyme production, gene expression, etc.) as a result of a mycotoxin stimulus. A mycotoxin is a toxic chemical substance produced by fungi. (Gene Ontology, GO_0036146)
Genes: CERS1

## nucleoside biosynthetic process
The chemical reactions and pathways resulting in the formation of any one of a family of organic molecules consisting of a purine or pyrimidine base covalently bonded to a sugar ribose (a ribonucleoside) or deoxyribose (a deoxyribonucleoside). (Gene Ontology, GO_0009163)
Genes: QNG1, DCTD, DNPH1

## L-leucine catabolic process
Genes: HMGCL, HMGCLL1, IVD, MCCC1, MCCC2

## regulation of protein import
Genes: APP, ARHGEF5, HSPA8

## positive regulation of somatostatin secretion
Any process that increases the rate, frequency, extent of the regulated release of somatostatin from secretory granules in the D cells of the pancreas. (Gene Ontology, GO_0090274)
Genes: SCT

## postsynaptic density protein 95 clustering
The clustering process in which postsynaptic density protein 95 (PSD-95) molecules are localized to distinct domains in the cell membrane. PSD-95 is mostly located in the post synaptic density of neurons, and is involved in anchoring synaptic proteins. (Gene Ontology, GO_0097119)
Genes: LRRC4, NLGN1, NLGN2, NRXN1, NRXN2, RELN

## ethylene metabolic process
Genes: CYP1A1


Collection: GO Biological Process Annotations 2025
